# SMC3 (part 2 of 4)

Organism: Homo sapiens
Source: Harmonizome dataset ENCODE Transcription Factor Targets
Set type: transcription factor
Association: target gene-transcription factor associations by binding of transcription factor near transcription start site of gene
Measurement: transcription factor DNA-binding by ChIP-seq

structural maintenance of chromosomes 3. This gene belongs to the SMC3 subfamily of SMC proteins. The encoded protein occurs in certain cell types as either an intracellular, nuclear protein or a secreted protein. The nuclear form, known as structural maintenance of chromosomes 3, is a component of the multimeric cohesin complex that holds together sister chromatids during mitosis, enabling proper chromosome segregation. Post-translational modification of the encoded protein by the addition of chondroitin sulfate chains gives rise to the secreted proteoglycan bamacan, an abundant basement membrane protein. [provided by RefSeq, Jul 2008] (NCBI Entrez Gene Database, 9126)

Genes, continued:
RAB3D, GABPB1-IT1, NCS1, GRK4, ANKRD36, RNF214, MBLAC1, DRC7, ARHGAP20, KLHL17, ETV2, CHD4, GET3, COL23A1, ADRB2, MCM4, PYGL, NCOR2, LSM1, MIR708, CCL23, LOX, MORN4, C17orf100, RAB42,
OPTN, CKB, DNAJC27-AS1, GPR62, H1-5, MIR548AD, ARL5C, DCAF6, MCM2, KLHDC8B, PPP3CA, ACO1, KCNN2, IGFBP5, FKBP14, HTRA4, GALNT1, MPP3, CPNE8, PSMA5, AKIRIN1, HLA-L, DTX4, RFLNB, APC,
DCK, ADGRE5, NAA38, PTPN12, PLS3, CCDC170, BCAS3, HDHD3, NDUFA13, MIR29A, COG8, DCAF4L1, LMF1, CLK2, CCDC187, C3orf36, LMNB2, AACS, GGT6, RC3H2, CEP43, MYL6, RAPGEF1, EXOSC4, ERFE,
HIGD2B, RNF217, PCDHGC3, RAB5B, FBXL8, ADAM9, PHYHIP, MIR646HG, ASB16-AS1, NACC2, MRPL30, PRR18, KGD4, C2CD4B, MTCH1, PCCB, LPAR6, CDK7, GRIN3B, ATP6V0E1, MIR638, FRAT1, MYBL2, CCDC159, PNPLA6,
C18orf54, NCLN, METTL14, LOC100131655, QTRT2, PDZK1, MIR4687, FGD6, NAA60, H19, EBLN1, LILRB1, DNAJB2, MOB3B, METTL4, RGS6, RAD51, COMMD3-BMI1, PLEKHG1, MIR4652, GOLPH3, DPM1, CCDC18, MPDU1, BASP1,
B3GNT8, RERE, LRRIQ3, ACAA2, CSF2, MIR26A1, MIR4453HG, RNF19A, PRRC2C, CA5BP1, M1AP, DMXL2, DPY19L3, BRCC3, CD200R1, CPSF6, HBBP1, PITPNM1, CCNJ, KARS1, RGPD5, PLCG2, MAMDC2, EYA1, MIR1228,
CLIC6, PELP1, RECQL5, COL13A1, KIF3A, CCDC172, BRPF1, PHKB, LOC100507373, TESMIN, NUP42, CDH13, PDK1, BAHCC1, ALG10, MSANTD1, PCDHB2, NTNG2, NPEPL1, ASF1B, LOC100506207, GPN2, PTPN1, CDA, BTBD6,
LINC02913, PGD, POMK, RNASEH2C, NTMT2, DHX40, GLIPR1, PCDHB18P, ARFGAP1, ABCG5, ABCB4, PRF1, HMGN4, DKK2, DNAJC18, KLHDC1, JAGN1, CLVS1, AHI1-DT, HSP90AB1, MGST3, PCDHA11, MIR424, DNTTIP2, RGS5,
FBN3, DEFB128, GBF1, BHMT, GPR21, CDC25B, DKKL1, AUNIP, RDX, RAB26, LINC00467, FLJ25758, CDK2AP2, NUP133, MIR375, RBM46, NECTIN1, MIR4514, NUDT12, PDE12, AHCTF1, ANKAR, REEP2, CNPY1, CCN3,
ADAM23, DNAJB14, CANX, LHFPL5, PLS1, ACRBP, ICAM3, FADS6, PEX16, RHOBTB2, CTR9, GHR, PRDM5, ENOX1, MYBL1, EFL1, DGKI, RAB12, FHL3, ACY1, KIF12, NR1H5P, KIFBP, DDX6, MLXIP,
COQ2, RELN, HAGHL, NEFM, ALKBH4, BFSP1, ELMO3, ME3, LY6K, LOC374443, CPEB2, MSL1, CDH10, IMPA2, PHAX, DPYD, FHOD3, MAPK8IP1, HNRNPF, CDV3, DAG1, MSTO2P, CDKL5, MMAA, LINGO1,
DHX34, KCNK10, MIR31HG, DEPDC7, ETFA, PANK2, EID1, CREB3L2, ACER3, PDCL3, ICAM1, PCDH9, GALM, LINC00240, NR1D2, ATP6V1B2, LOC100506804, PTGER1, PDCL, RAP1B, GLT1D1, CYP4V2, ACP2, RIMOC1, DNAJC30,
HSCB, POMGNT2, CCDC9B, DLG5, CCDC90B, DNASE1L3, EXOC6B, DNM2, MAML3, PRDM1, NAA50, CTSF, GYG1, OSGEP, PSG3, MIR9-1, FLJ44511, ABCC2, FARP2, MRPL21, CD40, NHLRC4, MAP2K2, ALDH3A2, MIR126,
CHAC1, AIRE, MEX3C, GON7, BTBD8, MACROD2, C21orf58, RBM41, RALGPS2, DYRK2, FOSL1, FRRS1, CCDC157, PMM1, NUP210, MKI67, NPB, CTRL, EMD, RNASE7, RIC8B, FUT6, DIPK2A, INSRR, MIR3178,
PHF10, BEST2, DAND5, PCDHGB3, KIF1B, FZD6, ERLIN1, HSD17B11, HADH, MYOM3, P4HA2, MGAT5, PLEKHO1, LOC399715, FAF1, EHD2, H3C10, KIAA2013, CTNNAL1, ADRA1D, RAB44, EFNA3, PCDH12, IRS2, APOL3,
CCN1, BLK, BCL6, PERP, INO80, PGGHG, DAZL, PCDHGB2, MON1B, PFDN4, BMAL1, INE1, INPP5K, EIF4G3, LRRC59, IL18R1, HCN3, FXYD4, LOC642852, CCDC144NL, RGS4, FAM120B, ART1, MINAR1, COX10,
RBBP8, CYP3A43, KRTAP19-3, ARHGAP5-AS1, FAM13A, METTL24, GLRX2, ATRNL1, NEFL, AJAP1, CENPH, CTSO, ABCC8, GNPTG, C1QBP, NXF1, RBM12B, MIR181C, CPLX2, KLF9, EPHA10, MED20, PRSS27, ICMT, MBD5,
GOLGA3, MIR3158-2, PSMD2, GLYCTK, EDEM1, BFAR, FOXC2, KPTN, HOXD8, PHGDH, ITPR3, ALOX5AP, NMT2, LMO2, CASTOR3P, LRWD1, MRS2, ADAT1, PWP2, PTPRA, RIGI, CPSF2, ABHD14B, ODAD1, LOC100289511,
FAM117B, NDUFB6, PRKRIP1, NNT, LOC100190940, RIN2, MIR101-1, CLCN1, AP3M2, MAP4K1, FRRS1L, NMRK2, DAGLA, CLEC9A, COL20A1, GEMIN8, AIMP1, COPZ2, DENND6A, ANKRD20A2P, PTCD3, DNM3, PLVAP, PRIM2, NPHP3-ACAD11,
CXorf58, MIR129-1, PREPL, FXR2, LOC100294362, EBF1, BTG3, HSD17B6, EBPL, ANKS3, FOXO1, CXCL2, VMA22, MIR24-1, MAF, POC5, BSCL2, MIR3936, MBD2, NACA, MFGE8, MRPL57, H2BC11, QTRT1, DUSP7,
LOC100130298, CALCA, PPIEL, MALL, KBTBD8, CTIF, PELI3, MIR4648, CFLAR-AS1, MN1, PRPSAP1, MEGF10, L3HYPDH, FAN1, NFYA, DHX32, LINC00475, IGFLR1, IL36B, HECTD4, DIP2B, PDGFC, CYP27A1, PLA2G15, HEMK2,
OXLD1, OFD1, PHTF1, NEK8, PCCA, MPHOSPH8, MIR4449, FLVCR2, TRAPPC14, PEX3, MED7, GPANK1, PARP11, GLTP, FCSK, RAP1A, OVCA2, PARP14, FBP2, FOXD1, LRRC34, OR6C75, PRR12, MECOM, ARL11,
DTNBP1, LEMD1, CDKN2A, RMI2, KLHDC3, SPOUT1, RBM48, EEF2K, PFKFB4, GRIPAP1, CCDC93, MIR124-3, MIR4707, HBQ1, FAM43A, HMOX1, REEP3, GPX4, PCBD2, GATB, PCDHGA11, RNASEK-C17orf49, ELOF1, ITSN2, FAM20A,
MBD6, ARHGEF40, MGC72080, GDA, PKD2L2, ODAD3, HCG25, KCTD2, CDHR1, HCAR1, EXT1, PIK3R6, ENTHD1, CDC23, ABCB7, MTA2, MAP3K8, MS4A15, CHD9, AGGF1, NUP107, RHBG, GNPNAT1, PLSCR3, RETREG2,
CHCHD4, PTPRE, MTMR9, PI4KA, IFI27L1, HPSE2, METRNL, ABO, HSPD1, ADCY7, LTK, RASGEF1A, LOC286367, ESYT1, LRP8, LYRM2, NUP50, AARS2, GDPD3, MIR4513, CARF, OPN4, IGF2BP3, E2F4, NFXL1,
ADAM17, NEK5, MYEOV, MBTPS2, LCN8, QRSL1, CHP1, APLF, MIER3, COPG1, CTBP1-DT, CXXC4, CD79A, MTMR10, IFITM2, MIR615, DENND6B, ARMCX6, MYL9, RING1, CCDC110, BDKRB1, ASB8, PCF11, MIR503,
FSCN2, ENO3, RMND5A, FAM221B, HACL1, PRPF8, MIR4254, FHIT, AKR1C4, ARL6IP5, LRP1B, ASGR2, NDUFAF2, KLHL42, BCAP29, COPE, GPATCH11, POLM, PTHLH, KRT38, ADARB1, MIR19A, MID1IP1, FPGT-TNNI3K, MDM4,
C1QTNF6, PCDHA8, INHBA, MS4A14, LOC148709, ARVCF, COX18, CLCNKB, JUN, IRAK1BP1, H2AC18, FGL2, GRB7, GNG2, MMP17, AHNAK, ARRDC2, PANX1, RBP5, RBPJ, PPP1R37, PATL1, FAM24A, PTPN18, RNF185,
DVL3, CELF5, GDI1, AGER, BCKDHB, INPP1, MIF4GD, PIWIL2, GPX8, ELMO2, AHDC1, MIR3180-4, MIR4683, ABHD14A, IGFBP2, MIR564, NDUFAF7, EMB, EGR3, RIT1, NTAN1, INTS3, FGFR2, TOGARAM1, CKS2,
PPP1R18, PRM3, MIOS, APTX, HCLS1, BRSK2, ABCB10, GRIK4, MIR4526, CCT6A, ORC3, MIR550A1, ANKRD20A5P, PCED1B, LOC730102, BSX, FILIP1, RASSF2, MIR143, HCK, LCOR, MKLN1, EFEMP1, AKR1B10, MIR4779,
DPH7, BPIFA2, MED12, DDX3X, CFL1, FOXP1, NUS1, PRKCQ, LOC728752, GAPDH, CEPT1, CYTH3, PDIA5, C1orf115, PIAS4, EPN3, FLJ40194, C17orf75, HSF2BP, POLR1C, ADCK5, A2ML1, MRPL16, CFAP43, FZD9,
PPP1R21, NIBAN2, BYSL, CISD3, DYNC2H1, GPR176, PCDH1, EMSY, MIR4439, RAD54L, CD248, NAA80, DZIP3, ADCY4, MTCL1, NUDT3, DEXI, ATP5PB, GTF2H3, DEPTOR, ADGRF3, AMN1, FOS, AQR, DRAP1,
POLR3D, P4HA3, ATOH8, FNDC5, MTTP, GATAD2A, NEU4, ASAP3, GTF2H1, CHST13, ACTB, AGMAT, MAP3K11, FOXM1, IL17REL, ARMH4, ANKS6, MIR4665, APBB3, HUNK, POFUT2, PRCD, MXD4, MARCHF8, DECR2,
DDX55, FBXO33, DDAH2, IKZF5, FANCM, CENPI, ADAMTS19, HSBP1L1, MAL2, LOC554223, CLASP2, POMT2, DAB1, RNF135, YWHAH-AS1, CERS1, NXT1, CCDC141, PAMR1, ITFG2, ACTR3B, ACTR6, LOC100499484, NIT1, KCNK13,
RIOK2, COXFA4L2, POLR3A, FCHO1, RAB5C, LINC03042, CWC27, PDE1C, AP1M2, ADGRG1, GTPBP8, LGR6, ANKRD40, PRSS23, PPARG, KLHL21, MUCL3, MCL1, DIAPH2, KIAA0319L, SNHG29, ALG14, ADGRB2, LPCAT4, NOD1,
RARA, CNPPD1, HPSE, SGF29, LOC284865, CCDC184, PMS2P2, AGPAT3, CDKN1A, GTF3C3, HMCES, GINS4, MICALL1, GSG1L, GRIN2C, ACTA2, ADAMTS3, NUBPL, FOXO3, B3GNT3, DYNC1H1, IL1A, NECTIN2, LRMDA, IFRD2,
CHAF1B, FGFR3, RHOC, EXOC3-AS1, NRP1, DUSP22, PRR14L, P2RY1, MIGA2, FBLN1, PMS2P1, KCNK1, MAU2, METTL5, EIF3I, NFIB, COP1, MTUS1, LINC00184, AQP6, LOC100133091, PTGDR2, CACNA2D1, NWD2, FABP6,
CAMK2N1, ARGLU1, CAMTA2, EIF2S1, LINC01600, GON4L, ASPHD2, CSRNP1, CPSF7, CSAD, MRPS17, GDAP2, EIF4A2, ATG16L2, GPBP1, MPI, KANK3, EIF3L, ELP1, CHORDC1, WHRN, GJA4, RFTN1, NOB1, CCDC63,
PSMD7, NFYC, HROB, NDUFA8, PARP16, CLINT1, FHOD1, MIR4785, HOXB8, CEP164, CFAP77, GLI3, ENPP1, PGAM2, KCTD8, DPY19L2P3, LOC100505658, MEGF8, MIA, RDH5, HACD3, NMNAT1, PTAFR, FBXW2, NUDT4,
COL4A4, RAMAC, PITPNA, MPV17, NUMB, ECHDC1, ITFG1, HARS2, ANKZF1, AMH, PNMA1, CAVIN1, MAP3K4, MIR4664, FANCG, DOP1A, C11orf71, NAPRT, ASPSCR1, FAM234A, PTPN20, GFAP, POLR1E, NUP205, COL4A5,
MT1X, RHOA, AKIP1, CRTC2, C4orf36, MICAL1, ETF1, FTL, RBCK1, CUX1, NUDT15, CLEC4A, AIFM3, ARHGAP4, BOLA1, CMTM2, MFAP5, CD160, KLF7, NCF2, PPM1D, KRT8, SLC49A3, ATP1B1, CDK1,
GTPBP10, BORCS8, ALYREF, PPP2R3C, LOC100507462, METAP2, AP5B1, CINP, CFAP52, RIMKLB, ATPSCKMT, FBXO30, HERC6, LRGUK, SHISAL2B, OR14I1, ALKBH6, MIR4536-1, CD81, NPEPPS, GRB10, PDIK1L, NAB1, ANO1, BCAT2,
ENTPD4, ADAP1, LAPTM4A, HARS1, ODC1, ELL3, MAP1S, KCTD13, LARP1, CCDC152, ADGRL1, HNRNPA1P10, LOXL4, NUDT5, FNBP1, CBLN3, HGS, PACSIN2, KCNQ3, LTB4R2, GNRHR2, ABCD2, NECTIN3-AS1, KRABD3, FAM117A,
ACBD7, ING2, CELA3B, MNS1, ATRAID, AFF1, PMS2P3, CIP2A, CLIC3, DNAJC25-GNG10, FAM86C1P, PHLPP2, ENY2, G6PC1, CRLF1, GPR137, GPR68, MIR148A, ARL4C, ACTL7B, CARD10, PDCD6IP, JPT1, FDXACB1, FAM3C,
MIR4663, PRCC, C19orf73, CKAP4, CCM2, INPP4A, ARAP3, CISD2, EFNA4, NMNAT2, MYLK-AS1, FAM27C, MEF2D, CAPN14, HEATR5A, ICAM4, CYP17A1, CABLES1, ACHE, OR2AG1, DDX18, ABCF3, ADAM5, IP6K2, FKSG29,
MAPKAP1, HEMK1, LRATD1, ABHD16A, HEATR9, FBXO47, NIPAL3, MED23, HSPB8, NLN, LLPH, HSD17B8, H4C12, GTF2H5, KIF27, CREM, MTFR1, MIR4319, PNPLA5, MICOS10, GAL, PALM3, FRMD5, MIR4273, PURB,
MIR661, POC1B-GALNT4, PRPH, IL17RA, CDC25C, RNF223, GLRA3, RAB20, IPMK, RALB, NPNT, EPHA4, PALM, KIF14, DHRS4, EZH1, AFTPH, DLX1, LY9, CSKMT, LASP1, LRRC24, PAIP1, ADCK1, PIGO,
CDX1, FAM187A, GALK2, ASCL5, ATG4B, ATXN1, BSG, PHLDB3, ME2, CEP295, CYP2W1, MBD4, ADGRG2, HMGCS1, IKBKB, PDGFB, PSMA7, TEDC1, NDST2, FAM151B, ARV1, MIR4435-1, FHAD1, KATNBL1, GXYLT1,
LOC645434, AAAS, CD1B, HINT3, MRPL35, ITGA7, CGN, MOB1A, GSTA4, PODXL, GPR153, ARL8B, PLCL2, PIAS2, BCAS4, EIF4E2, HIC1, OCRL, PABIR2, GLRX, MRPL11, ARHGEF18, LENG9, HERC4, NCEH1,
ATXN7, ELAPOR2, MFHAS1, C1orf226, NMUR1, PKM, ATG13, MOCOS, RASA4CP, CPS1-IT1, MIR762, DMC1, MUTYH, MRPL45, PTGR1, KRCC1, DNAJB1, LOC653160, CRLF2, IFI35, KRTCAP2, ETV5, PET117, LRRC49, NAGPA,
CDK8, RBM39, CACTIN-AS1, NXNL2, GTF3C2, DBF4, RBM27, HSPA2, CORO1C, RETSAT, GPR160, GMEB2, PHLPP1, POLR2G, MYCBP2, ACYP1, CRIP3, PYDC1, PNPLA2, C9orf43, EML5, PIN1, HDHD5-AS1, MGAT3, NKPD1,
GATA2, DHX9, EOLA1, CALM3, EFHD1, CHRM5, ACAP2, GSTP1, POP7, GTF2A1, FAT1, ATP5MJ, MIR3143, LRIG1, PACRGL, PDCD2L, CD70, CNIH1, NPM3, ABHD12, MOB4, DNAAF19, POLD2, FTSJ1, MRPS35,
PDLIM7, LOC401052, ACTR2, CLGN, NKAP, CLDN4, ALAS1, PKIG, KCNA2, LDLRAD3, CLDN20, KIF16B, MAK16, BDNF-AS, CHST2, CFAP119, EPGN, IPO7, IFIT5, PLXNB3, MIR4672, RALBP1, CTNNA1, GJA10, CENPA,
RNASE8, BRAP, DESI2, MTHFD2, PSRC1, GMPPA, LOC100129917, FGF11, CAB39L, HNRNPA1L2, GNG7, H1-0, KCNIP2, IL17D, PRDM8, LILRB4, CYB5R5, ADRA2B, LITAF, DCTN6, CBR3, NSMCE3, CAP2, NKIRAS2, GFPT1,
FAM221A, PROM2, GPC5, HIBADH, ARL1, GUCY2EP, DOCK2, LMBRD2, GRAMD1B, MAOB, MIR3907, ERGIC2, AKAP8L, MVP, MC1R, PPP6C, ENC1, DUSP2, FLAD1, ANKRD37, MIR212, H3C8, IDNK, CEP126, AXIN1,
FN1, CCDC32, ABTB2, MAFG, MIMS2, OTUD3, LRRN4, MSRB1, CHIC1, TMEM277P, PLA2G12A, PTH2R, NR2F2, NAT10, AFF3, NLGN3, TENT5C, ATXN7L3B, RAI1, DENND1B, NR2C2, RNF145, PFKM, FBXW7, MIR4434,
LHX4, MPC2, PCYOX1, DMKN, IFNGR2, CRELD2, MIR141, HYI, PTGES, LOC100507634, BBS10, GORASP1, OPN3, MS4A8, ANKRD40CL, BRI3BP, KLHDC4, FEM1B, EIF4H, GCSAM, NTPCR, ILRUN, EGLN2, CEACAM5, CYP1B1,
CDC20, VCF1, KIF23, PGK1, PABPC1L, GLOD5, ELAC1, MBOAT7, CDC14B, HAPLN2, CCDC142, LINC01816, CUL3, DR1, KRTAP6-1, DDX52, G0S2, AMER1, HNRNPUL1, ITGAE, HAUS3, BIK, LINC00852, ANXA2R, KDM3B,
MRC2, CLOCK, RIOK3, PREB, CLMN, MCCC2, ADGRG5, CYBC1, MAPK6, CSF2RA, GTPBP4, PARP6, ACP3, IMP3, CCDC106, FERMT1, ARPC2, MAN2A2, PCGF6, PREX1, GUCY1B1, CEP131, HERC5, PGLYRP4, NFE2,
POGLUT2, LSM10, RHOU, HACD1, HNRNPLL, NUP88, HACE1, CDC37L1, ACTR5, BRD8, CYB5B, LOC283194, KLLN, BAAT, CAV2, CPEB4, CEP170, ADPRHL1, FRS3, PMPCA, RAD23A, MATN1, MYBPHL, OTOF, ALPL,
ACSS3, KLHL12, ANKHD1, RAET1L, FKBP3, MAP2K7, HELB, ARHGAP19, CAB39, NUP37, LARS2, NDUFAF1, PSMC3, MAPK1, MBOAT2, RBM42, CTNNA3, B4GALT3, METAP1D, PGM2L1, P2RX5-TAX1BP3, LOC284837, MIR194-2, INTS10, ACADS,
ANKRD20A11P, MIR339, BICRAL, GRHPR, GRPEL2, EPN2, EHHADH, RCCD1, P4HTM, CD8A, HYAL2, DDHD1, NR0B2, CERK, CD2BP2, CORO1A, AGPAT2, BOLA3, KDM6A, LRRC32, HSPA1L, PIGK, PRELID2, CRY2, H4C5,
AMACR, PTGFR, COL7A1, PIP5K1A, NEURL1B, DCLRE1B, DRC11, MAPDA, MORC4, CCDC92, EAF2, RNF212, RAP1GAP2, EIF3D, NOP58, BDH1, RNF32, GMDS, GGCX, MRPL32, RBM3, MRTFB, OSBPL11, EYA4, MVB12B,
ITGBL1, MTMR3, FBXO11, HEPH, CENPO, LTA4H, NCKIPSD, PDCD2, LOC100506746, GBA1, CRBN, ATAD2, PAXBP1, KLF11, MFAP1, INPP5E, PTS, FAM169A, GSTM4, PLRG1, CYTIP, ARSB, AEN, CREBZF, ATP6V1F,
RAB8A, KIF18B, C6orf62, EFNB2, APOBR, MECR, NWD1, ODAM, ABI1, ATG4C, ZBED8L, CNOT6, CHRNA10, EEA1, KMO, C8orf82, GREB1, ARHGAP15, PM20D2, KDM4A, CWF19L2, NSL1, FBXL22, BTD, GTPBP1,
PLEKHG3, OTUD4, EEIG1, ARMC9, PPWD1, KNTC1, APPL2, PI4K2A, HAUS7, KCNC3, CST6, PDE9A, FST, MSX1, RAB40B, NXN, LKAAEAR1, ACAD11, YJU2B, NXPH1, GUCA2B, COMMD4, NOP9, DDX60L, KCTD18,
MGME1, MLLT6, NANOS1, LOC150776, PPIL1, GMPR, DYNC2LI1, GPR37, RAB3IL1, DNAAF11, ESD, CNOT6L, DOK7, APOA5, NUMBL, P2RY2, ERICH6, PPP1R13B, MIR4784, RAMP1, GUF1, OLFML1, AKR1B1, CDK5RAP3, MPHOSPH10,
RCE1, RNF13, PCNP, MREG, RANBP10, CHMP5, GJD3, CELSR2, CEP104, NOSIP, PRMT2IP, KTN1-AS1, HMGCR, IL21R, QPRT, MIR4469, MAPK7, MIR425, GTPBP3, KNOP1, CYP19A1, FIBP, KDM7A, CGB8, NUP54,
GARRE1, KRTAP5-1, KRTAP12-2, IKZF2, MIEF1, MGAT4C, MIR593, PPP6R1, CTSC, FOXP2, PLXDC2, IRX6, CCDC122, FAM110A, CRLF3, GMIP, PHOSPHO2-KLHL23, MTERF4, MIR449B, NMU, KIF20A, CFAP73, MIR26A2, EMP2, ITCH,
NRGN, MIR4531, CDKN3, CFAP126, ARL2-SNX15, DSG1, ATG101, NICOL1, CA13, PIGT, DUSP3, EP400P1, RTL8C, LINC00319, APLP1, H2AZ2, CLSTN2, IFT57, PSMG3, ATG3, OXNAD1, GEMIN7, PDE11A, DDX50, ADGRE1,
PIGA, MIR4521, NAT9, FBXO43, MIR3190, LOC643542, MED31, MARVELD1, NBEA, COX11, GALNT11, KRTAP5-5, LOC727710, CIT, KLHL27, DKFZP434A062, OGFRL1, POR, XTBD1, GCAT, BLOC1S6, C5orf24, DENND1C, LINC00173, PGF,
MIR3649, BMP1, PNKD, OR10K2, KRTAP3-1, MCU, MTMR9LP, KCNH4, MYH4, CSGALNACT2, IL17RD, MYADM, BAG2, ISG15, LARS1, HOXD11, DDX17, APOBEC4, PDS5A, HYCC2, RBBP5, ACSL6, CHST7, KAT2A, LURAP1,
DNAAF5, PXDN, LOC100287015, GRHL1, FMOD, NSMCE4A, ATP1A1, ARL15, AP1B1P1, BBS7, BTN3A2, CBLL1, INSYN2A, AGFG2, MVK, RMND5B, MIR1307, PROSER3, KIAA0040, CLN3, PLXNA4, CSTF3, MYO1B, TASOR2, PI3,
LOC100505478, COL4A6, LINC01554, IDH3A, LOC100505622, HCG18, CNTD1, MYSM1, MIR3064, FMO4, MYO7A, PIP4K2C, IL22RA1, MDK, BCL2L2, PAN3-AS1, IQCC, C17orf58, MORF4L1, GRK6, RAB11FIP5, PIK3CD, INHBC, MED24, PCYT2,
RTL9, GPHN, OCA2, DUSP16, CAPZA1, CPTP, PLOD3, PSENEN, HTR6, KNSTRN, NUDT7, E2F3, FBXO28, DDX28, HNF1A, GEN1, LCLAT1, DUSP28, ACE2, MRPL22, IAH1, GK, COQ10A, KCTD16, ATG4A,
HGF, MBD3, MIR4482, CNGA3, CFLAR, MIR658, HCRT, PYCR1, CPE, VSIR, PPP1R14B, ALDH8A1, DHX29, BIVM, MSH2, MYG1, MASP2, INPP4B, MRPL28, LRP6, ACVR1, MIR153-1, KIF1C, MANF, MRPL1,
METTL18, CD19, NUAK2, C9orf163, GP6, LINC01963, MIR4324, ELAVL3, FAM53A, EBF4, HSPA12B, FAM47E, ERCC1, PC, EYA3, HEPACAM2, SPEN-AS1, FGF7, FBXL15, FIMP1, ABCD4, CLCN5, OCM, ADAMTS4, IFI44,
TEDC2, R3HCC1, AICDA, RAPGEF6, EIF3G, R3HDM4, RNF128, CCDC107, GBP1, CLMB, C1orf53, ANKMY2, CARMIL2, CATIP, MORN3, MT3, PLA2G1B, NIM1K, ARL4A, EWSR1, PPFIA4, FASTK, DNAAF2, GIMAP1, PIK3R1,
L3MBTL4, BEND5, PRPS1, FGGY, ABCC3, NCOA2, RDH13, GRK5, EEF1D, FLJ36000, BBS4, IWS1, GSPT1, MIR449A, CLK3, COA7, NOL11, LRRCC1, GYS1, POLR3G, NOL6, ERMN, RAB10, FAM167A, KNL1,
CSMD3, ATP2A1, PRECSIT, BTRC, EGR2, CD320, APBB1IP, BAHD1, MYDGF, MIR4262, LRRC28, MRPL33, NRG4, CCDC88B, NFATC3, APOD, EPS15, ACTL6A, MOSPD1, LPIN1, FANCB, HOXA5, CMTM8, ABHD14A-ACY1, DNAJB3P,
PSMA3, DEF8, RASSF5, ACTN2, CBX4, CD53, DUSP11, CYP27B1, GUCA1B, MORN2, C11ORF48, GLI4, PPP1R26, EXOSC1, DDC, DNAJC28, NRIP1, CACHD1, ABI3, CST5, CCNI2, HCCS, NEIL2, AMBP, C12orf42,
RRM2, RMND1, GGH, MIR4754, LINC03040, HNRNPC, CLEC18A, MMRN2, KDF1, MIR3189, SPMIP3, PHF5A, PSAT1, ARIH2, FAM3A, DGKA, IRF1, NARF, CACFD1, KCNAB2, KIAA0319, GPSM2, NR4A1, PTRH2, CFAP276,
B9D1, HCG11, KDM5A, COL9A2, CROT, PAX6-AS1, CFD, LRRC36, ANKRD18B, PICALM, MLX, PLAU, PGCKA1, LOC389765, RMDN3, MINDY3, B2M, ALKBH7, DDB1, DCPH1, LONP1, RMRP, MTO1, RBM23, ARK2C,
EML2, NIF3L1, C10orf71, LMTK3, EPB41L2, POU4F1, PCDHA10, IRF2, CBFA2T3, GCG, MUM1, ARMC1, RAG1, ATP5F1A, GLI1, FAM177A1, HMG20A, KIF25, GNPTAB, LOC100132352, BID, BPIFB2, RCAN2, MGRN1, PLEKHA7,
BOLL, PPP1R15A, FGF2, BDKRB2, MIR1914, CDC6, PAN2, ATF7IP2, HIPK1, LIN9, VPS50, ADHFE1, CLECL1, LINC00426, PHF20, GRIA4, COMMD10, RAB3IP, AVEN, GRPEL1, MIR4718, FIZ1, RABEP2, LOC339874, LINC02875,
PHF21A, MAPKAPK2, ATP2C2, HNRNPK, MIR24-2, PRR19, DRC10, CRPPA, RDH11, NT5M, CYB5R3, MIR4783, NBN, PARM1, PRKAB2, DEGS1, INO80D, SPRING1, PAG1, ANAPC2, MIR3913-1, ATXN7L1, MED25, LRRC8B, NNMT,
RDH10, MAOA, JKAMP, FGF9, MIR4686, GCC1, NMI, PLA2G6, ITPR2, PGRMC1, CCDC144BP, LARP4, GIGYF2, IER3, ALCAM, LINC02716, MIR338, CRB3, C1orf198, ATP5MF-PTCD1, CCL1, CYP8B1, PLEKHA8, DAD1, ABL1,
MIR3939, PHLDB1, PTPA, FJX1, EIF4E, CAPZB, PPP2R5C, RIPK3, POLI, ABR, PDZD11, HSPG2, KAT5, GH1, HDAC4, NANOG, MYH13, ADAMTSL4, EEF2, RBP4, MSANTD3, DDX31, KIFAP3, INTS9, PKP2,
EPB41L4A, LCMT1, LANCL3, CHST14, NFKBIE, HTATIP2, HSD3B7, RIMKLA, PEX19, KLRC4, ICE1, ANKRD13A, CMKLR1, PPP1CA, LOC440028, CDC16, NADK2, ATR, HMGN5, PDSS1, DLK2, CLP1, HR, PPM1G, CILK1,
KIF2C, PSMC1, AZI2, CASC2, HSPA13, AOPEP, MEST, LOC646999, FUBP3, FCN2, MRPS22, MRPL48, ART5, CITED2, ACSL3, HENMT1, DUSP10, POP4, VEGFD, ARHGEF10, COL11A1, ERICH2, CUX2, ADAMTS5, NSFL1C,
PPY2P, PKMYT1, ELF4, PIK3CA, KREMEN2, CFAP58, CDH23, ERN1, ATP1B3, AGT, MIR10A, MIR4633, BLM, PTRH1, COL26A1, HDAC8, CALCOCO1, HVCN1, CRCP, MGST2, ALDH2, CCR9, ID1, PDGFRA, MYO3A,
GLP2R, PHYH, CDK10, EDN3, CHTF18, APOA2, RAET1K, MIR4436A, KLHL18, GUK1, LANCL2, RDM1, INPPL1, KLC3, AP2A1, LOC440700, KLHL25, GABRD, CYSRT1, ADAR, GTF2F2, FASN, NAA20, GATD3, MIR4761,
GNAL, DOP1B, HOXC5, PRIMA1, RANBP3, BBS12, FBXL12, CITED1, IL1RAP, MIR3936HG, MIR4757, DNMT3B, MFSD11, LTBP4, PUS3, LOC285626, MIR130B, LOC100505782, BTN2A3P, DOCK5, PABPN1, CHURC1-FNTB, ALDH3B1, ADAMTS15, COPS9,
EDDM3B, P2RY11, KIDINS220, AGA, ARHGEF37, FAM186A, REXO2, IRAG1, DSP, CXCL1, LOC100506801, MRPL39, LOC285847, HOMER3, LSM12, FOXD2, LOC648691, OTULIN, ELN, ANKRD31, EML6, CATSPER4, APOLD1, LOC100287036, NECAP2,
CARNMT1, LINC00862, RASL10A, HIVEP1, NDUFA12, NFIL3, C9orf85, CCND3, ARSG, MYD88, ADAM28, MRPS11, FOXA1, CAMK4, MYL12A, ARL16, PPP1R12B, DEFB121, MIR150, LGALS14, MACROH2A1, CCR5, GFRA4, DICER1-AS1, LOC728743,
GMFG, CPT1A, PLAUR, NEUROD4, PDK3, COQ8B, KCNG4, NSMCE1, MIR1538, ICE2, AHCY, CD2, AFF4, NDUFAF8, RAD51AP1, IFNB1, PDLIM3, KCNJ12, PLA2G4C, FOXJ3, EIF4ENIF1, KIAA1549, PDCD1LG2, BTG1, PDS5B,
CLK1, PLAT, GNE, ANKRD24, DIP2A, PRRC1, MEIS1, MKNK2, MIR4741, MIR92B, PSMD12, GAN, COL1A2, NUDT2, CDK11B, RBPMS, CTHRC1, ARHGEF3, NUAK1, DGLUCY, CALCRL, C8G, RBM4, MAFB, MIR3193,
DOK1, RIPOR1, ENSA, FNDC10, METRN, ARID5A, BMP2K, OXA1L, AVPR2, MYOF, PLEK2, AIDA, PPAN, P4HB, MIR1-1HG, KAAG1, DRAXIN, GOLM1, MANEAL, PARVG, PTPRN, INPP5D, ITLN2, IL24, BRD3OS,
AGTRAP, NFAT5, CYP7B1, GUSBP1, POPDC3, PLA1A, PHF19, EPHX2, MIR19B1, PPP1R3D, RNF20, IQUB, B3GAT2, OTUB1, NME1, ADRB1, ALG3, DUT, MIR3940, BORCS7-ASMT, ANKRD2, GRAMD1C, ANXA2P2, NFX1, SLC61A1,
FGFR4, DBR1, MED11, CCDC169, BTF3L4, MRPL55, GALE, NT5C, CALU, MIR4645, FBXL19-AS1, INTS1, FAM219B, BATF2, HACD2, CEP83, ABCF1, LEPR, HPD, FAM174A, ATE1, CYC1, GAL3ST2, C8orf44, CDS1,
LSG1, DANCR, CUEDC2, HCG4, LY6G5B, CACUL1, ANAPC15, PKNOX2, CREB3L1, BCO2, ADIRF, KSR1, PRRC2A, CNNM2, PARP1, LRRC8C-DT, PAQR4, POU2F1, PLXNC1, MIR1253, KCNE2, APOE, JAM2, MAPK1IP1L, GGTA1P,
MYLIP, LOC284023, IDH2, MTRR, HLA-DRA, CES3, DDX23, DHDH, AP1B1, COPS3, LAMC3, APBA2, KCTD10, PPP1R3E, NDUFS8, DPH5, LIPC, ARF6, RNF216, CAMTA1, KTI12, GPN3, PRPF31, MST1, MIR4440,
CASTOR1, NUDT17, LOC100268168, ITGA5, ASB5, B4GALT1, EPB41, ADAT3, EME2, PMPCB, APLN, FAAP20, GPC6, CHRNA9, MTAP, IL17RC, GABRA4, NIPSNAP2, BHLHA15, CASS4, NT5C3A, HOXB6, ATP9B, HOXC12, RAB3GAP1,
DHX30, LOC728084, PCDH17, LOC440117, EVPL, BTBD9, MAN1A1, PLEKHF2, MIR618, MIR3202-1, NDUFV3, MIR301B, COL8A2, KCTD20, FAM185A, RUBCN, LINC02870, DRD2, RNF170, FUT2, PSD3, AKT1S1, DDT, FGF21, PRKAR1B,
KIAA1143, CSTPP1, GSTM1, DNAJC7, PHLDA3, EIF3F, HTRA2, F10, EXOSC6, AVL9, LRIG2, CHAF1A, BEST4, DSTYK, TIMCC, PUM3, WASHC2C, MIR4492, ATP7A, IL11RA, LOC286190, ADCY9, LCN12, CD7, RBBP6,
PALM2AKAP2, IL10, GAS2, KATNAL1, CCDC83, ACTR3, MRPL20, IL13RA2, MARCHF3, PIKFYVE, CLEC16A, CISD1, LOC145783, MYBPC2, CCAR1, RHOG, FAM120A, RAB4B, IQCN, IL4, PPAN-P2RY11, IL11, MIR4678, GABRG2, AJUBA,
PSME4, BLNK, FMN1, PTPRVP, KMT2D, LOC729609, FNIP2, HOXA10, PEMT, LINC01550, BMPR2, CAPN11, KMT2C, COPS8, EIF4A1, PQBP1, PDGFD, BUB1, BICC1, LOC728175, CMTR1, PTDSS2, C5orf22, DLX5, ANTXR2,
ABL2, CST9, CRACR2A, METTL15, MADCAM1, PPP1R16B, PTGFRN, EXD2, NAXD, BCL2L11, MACROH2A2, EPCIP-AS1, PTPRJ, RBM15, ANKRD6, DAPP1, MMUT, NDFIP1, ENTREP3, POLD3, NSUN6, POMT1, PICSAR, NOL3, PPP1R13L,
AANAT, NEDD1, GTSF1L, FIGN, LANCL1, GCDH, LGALS17A, ANKFY1, CTNNB1, NUDT4B, MIX23, PGPEP1, ESR2, HTT, TMEM121B, HOOK3, OR2AE1, ABITRAM, PTPN4, INIP, PRTFDC1, FEN1, LTBP3, CEP89, NINJ2,
MIR4252, RASSF1, JOSD1, FBXL5, PCK1, RBM38, PEG10, RNF144B, CD164, DTD1, GMNC, LINC00111, FCF1, LSS, FAM193B, CCDC163, GNL3, MPPED1, METTL6, MIR4322, GNGT2, ARF4, ARRDC3, DCTN5, RAB19

Link: http://www.ncbi.nlm.nih.gov/gene/9126
